Factor: Nup93-1 (Nucleoporin 93kD-1)
Species: Drosophila melanogaster
Database: GTRD 18.06
Method: at least one ChIP-seq meta-cluster of the factor in the promoter, -1000 to +100 bp from the transcription start site

Bound genes (6):
CG31688, lncRNA:CR44763, lncRNA:CR44762, Ppa, CG43293, D19B
